# RUNX1 (RUNX family transcription factor 1)

Organism: Homo sapiens
Source: ChEA3, ReMap ChIP-seq library
Content: genes near the strongest ChIP-seq peaks of the factor, merged over experiments

Putative targets (1454):
MIR661, MIR4736, MIR142, TSPOAP1, MIR5684, JUNB, MIDN, CIRBP, TSPOAP1-AS1, MT-TG, MT-ND3, MT-CO3, MT-ATP6, MT-ATP8, MT-TR, MT-TK, MT-ND4L, MT-CO2, MT-TD, MT-TS1, MT-ND4, DDIT4-AS1, MT-CO1, MT-TY, MT-TC,
MT-TN, MT-TA, MT-TW, MIR23A, MIR27A, MIR24-2, MT-ND2, MT-TM, MT-TQ, MT-TH, MT-TI, MT-TS2, MT-TL2, MT-ND5, MT-ND1, DDIT4, MT-TL1, FGR, MT-RNR2, MT-TV, MT-ND6, MT-TE, MT-CYB, MT-RNR1, ATP5F1D,
MT-TF, ANKRD13D, CIRBP-AS1, PRDX2, MT-TT, GRK2, PHF19, MT-TP, ABHD17A, CCDC85B, FIBP, ARHGAP45, KLF16, NANOS3, PLEC, AHDC1, NEAT1, SUPT4H1, CBARP, NHERF1, MIR3615, PIEZO1, MIR4740, CTSW, CASTOR1,
SH2D3C, CDK9, RNASEH2A, LYL1, MIR3960, FKBP2, CTDSP1, FOSL1, MIR4505, FOSL2, ABCA7, MALAT1, DNAJC4, FAM174C, RHOF, H4C5, PRR7, VEGFB, PRR7-AS1, RNU7-1, PTPN6, LINC01089, C12orf57, LINC01063, MIR4513,
MIR6855, SETD1B, TRPT1, PPP1R14B, NUDT22, BAHCC1, DGKZ, H2BC7, H2AC7, EFEMP2, IER2, STX10, MIR26B, ZFP36L2, CSK, FOSB, CDT1, NACC1, CALR, TRMT1, JSRP1, H3C4, ERCC1, OAZ1, MIR4316,
RPS11, MIR150, SNORD35B, ITGB2-AS1, LINC01126, MIR3188, MIR6515, FCGRT, JUND, ZBTB7B, PEAK3, SNORD35A, SNORD34, SNORD33, SNORD32A, RPL13A, DENND3, OSM, RAD23A, SH3BGRL3, PER1, BTG2-DT, BTG2, SDF2L1, NRROS,
LINC01353, PIGX, ITGB2, PLCB3, C10orf105, SCAMP4, FPGS, ADAT3, LENEP, MIR6088, FARSA, ZNF580, LRRC25, ZNF581, TRMT112, PRDX5, NBEAL2, CCDC106, FAM89B, ZNRD2, ZNRD2-DT, SSBP4, ESRRA, MIR301B, PPM1N,
MIR130B, EGFL7, VAMP2, CCDC12, PTP4A2, CISH, MAPKAPK3, FLT3LG, BBC3, TMC6, ZNF784, TMC8, H2BC8, FLAD1, SELPLG, EHBP1L1, H2AC8, CNN2, TRIM41, MIR7846, MIR4638, TNFRSF1B, TBC1D10C, FARSA-AS1, CATSPERZ,
H4C4, TRIM8, LINC02205, TMEM88, GPR137, CARNS1, LINGO3, MIR1827, DBN1, MIR5188, MIR126, MIR3186, FKBP5, VSIR, UBC, CYB5D1, LTBP3, RTN2, ANXA2R, H4C2, PPP1CA, H3C2, MIR4258, CCDC9, CKS1B,
SHC1, ARID3A, SENCR, NAT9, ICAM5, SLC38A12, AGPAT2, MIR3190, ICAM4, H2AC4, MIR4648, MIR612, JMJD6, METTL23, NFE2, COPZ1, GADD45GIP1, CCDC116, EIF4A1, SQSTM1, LINC01547, RAC2, SNORA48, SLX9, MGAT4B,
HSP90AB1, H2AX, SH3BP2, MIR181C, LFNG, TBC1D14, HES1, KDM6B, RPS6KB2, TK2, CFL1, BAD, CKLF, TLCD1, CKLF-CMTM1, MIR181D, RHOG, ENO3, TNFRSF1A, MIR6883, LAPTM5, VASP, ITPKB-IT1, SNORD10, SH2B3,
SNORD3J, PFN1, STING1, ANO8, GTPBP3, FERMT3, H4C1, RARA-AS1, SLC17A9, KCNK4, SEMA4D, SPN, SNORA67, CYTH4, NEK8, CD68, RNU6-2, YDJC, LINC01816, TUT1, MIR1229, F12, MYH9, SLC25A11, DDA1,
GASAL1, UBE2M, HSD17B1, CHMP2A, MZF1-AS1, RN7SL391P, ABHD8, MIR7850, RNF167, TMEM259, NAGLU, SSH3, RNU6-927P, EEF1G, PIM1, MIR5695, MIR3189, H3C1, APRT, IL40, REXO1, IRF2BPL, GPR132, TMEM91, MIR200CHG,
RCN3, SYCE2, ZNF837, KISS1R, RPS5, MIR4754, C2CD2L, SNORD118, SASH3, MXD3, CCDC88B, ABCA2, H3C6, MXRA7, SNORD4B, TGFB1, MIR200C, ATN1, SNORD42A, SOCS3, CIC, MPDU1, RAB8A, ABCB6, MIR29B2CHG,
RNU6-1238P, STK16, MIR4647, LTC4S, GLB1L, MIR6807, PDE4A, ANKZF1, STIM1, ATG9A, REPIN1, RN7SL619P, FUT7, BTBD19, NALT1, MIR4674, NOTCH1, RPS6KB2-AS1, RASA3, IQCN, SMIM3, PCBP1-AS1, ITPKB-AS1, U2AF2, LMO2,
MIR141, MIR7155, LINC02908, DYNLT4, SNORD4A, CDC37, SENP3-EIF4A1, SMAD3, MIR4687, RNU6-1306P, TRAF4, LCP2, CD79A, SCYL1, PYGO2, TMEM107, ARHGEF1, CRTC2, TWF2, PNPLA2, SENP3, MHENCR, TRIM28, PIDD1, RPLP2,
GMEB2, LINC02288, IRF1, ACTB, SNORA52, VAMP5, GRK6, MIR6737, SLC16A3, RN7SL525P, SLC7A6, DEDD2, LINC01970, ESYT1, ICAM1, ZNF526, EFNA3, ZC3H10, ABHD16B, SERTAD1, MAFG, BEST2, MILIP, PTPRCAP, CBFA2T3,
TRIM7, DIPK1B, SKI, H1-1, MUS81, WBP2, H2BC3, HNRNPF, XBP1, RNU6-487P, MIR6747, GPR68, SLC35B2, RARA, HMBS, FRMD8, LINC02481, PPM1M, GID8, COASY, BHLHE40-AS1, SNORD42B, DIDO1, ERF, R3HDM4,
TPD52L2, TNRC18, LPAR5, MFSD11, FLI1, CCM2, GSK3A, FOXO3, POLR2E, NR1D1, SLC11A1, H3C3, RNU6-761P, ZNF672, MTA2, SLC2A1-DT, PIH1D1, GRINA, ALDH16A1, SLC2A1, S100P, JADE2, RPL41, MIR636, PRAM1,
ATG16L2, PMAIP1, ZNF692, ZGLP1, PFN3, TNFSF13, CHIT1, IL2RA, ZNF775, BHLHE40, CREB3L4, C11orf68, DPAGT1, SIRT7, RNF181, KCTD2, RPL23A, FNDC11, LSM4, DRAP1, ECSCR, PLK3, SRMS, SRSF2, TLR9,
EFNA4, CD82, RNU6-362P, DBP, STARD10, MKNK2, PPIL2, MIR6787, DAND5, SLC39A1, CRACR2B, ARAP1, RNF225, RNASEH2B, SLC25A45, CXXC5-AS1, PTTG1IP, PPP1R9B, RNASEH2B-AS1, GPS2, POU2F2, LRCH4, MSL1, ZBTB45, NKG7,
RAB34, FAM78A, STOML1, FBXO24, LINC01700, MIR4530, PML, STK40, CCDC57, MIR4669, NFATC3, MIR6797, GP1BA, ARMC12, HSPB1, TUBA4B, QPRT, WBP1, EIF5A, TMSB10, ZFP36, PLEKHG2, KRI1, TRABD2A, PRELID1,
RAB24, FSTL3, MIR1181, SNORD96A, C20orf181, SNHG15, AHNAK, DNAJB12, PBXIP1, SLC33A2, BCKDK, MGAT1, USP3, ZNF385A, ADGRE5, CDKN2D, ID1, MEF2D, CDK5, HOXA7, B9D1, MAPK7, SCARNA12, CLDND2, RN7SL573P,
MOGS, RNY4P36, SNORD95, SLC4A2, C9orf78, ORAI2, INO80B-WBP1, MIR3193, PYCR1, INO80B, USP20, PNP, UNC13D, CD248, SLC35E1, TPCN1, DRC10, PTGIR, PDLIM7, LINC01841, SNORA9, LINC02560, CYB561, MLX, PCOLCE,
TBKBP1, DENND4B, RNA5SP473, HNRNPA1, ORAI1, CBX5, PCOLCE-AS1, H1-3, PRKD2, RNA5SP127, MIR4487, PCYT2, MRPL53, UQCC3, CXXC5, B9D2, ROM1, ZNF497, RNU5E-6P, FOS, CHD4, SNORA57, ELK3, CSKMT, PSD,
C11orf98, IL17RA, RN7SL236P, LINC02265, TRAF1, ZNF584, EML3, LBHD1, PHF23, MIR4420, SOX15, STMN3, PXN, MRPS23, SH3BP5L, KAT8, SMAD7, MYADML2, HOXA3, RTEL1, ETFB, TBC1D2B, RN7SL215P, DIAPH1, THEMIS2,
RN7SKP78, SH2D7, PTK6, TOR1A, MIR3124, TMEM205, TRIM47, RAB3D, CORO1B, SH3BP1, IQGAP2, GABARAP, IRF2BP2, SP7, CA11, NEURL4, RNU6-1262P, CCDC159, HOXA10-AS, FBXL15, SLC25A22, SLCO4A1, SNORA31, EFNA2, RNF126,
PCBP1, GPT, LINC02482, CCDC97, CYTH1, SEMA4A, MIR223, CD63, ATP5PD, MIR3155A, MIR4692, RNA5SP492, PFKFB3, NAB2, MLLT10, NEMP1, HOXA6, USP39, CD151, SNORA17A, TPT1-AS1, TPT1, GPR84, PIP4P1, MIR196B,
ADAM15, MRPL58, ADAMTS4, SLC37A1, RALGDS, HELZ2, TMEM150A, VIM, RN7SL752P, PRKCD, PANO1, ZNF865, RTEL1-TNFRSF6B, RIPOR1, FDX2, RSPH1, PLPPR2, CAP1, RPS19BP1, MZF1, SKIDA1, MAN2A2, NCOR2, FKRP, RN7SL541P,
ZNF487, NDUFS2, SNHG7, SERTAD3, RECQL4, NPB, HCFC1, LRRC14, ZNF652, GDF15, FADS1, TMEM187, PLA2G15, ATF4, VIM-AS1, H2BC6, DVL2, LINC00887, E2F2, STRN4, CYC1, NFKBIE, RNF44, SLA, RNF166,
PLP2, RNU6-950P, CTU2, FES, NPDC1, MIR4321, RDH5, MFAP4, VKORC1, PPP1R37, LIM2, DCST1-AS1, PTK2B, PRSS57, ZBTB7A, MIR5787, NTMT1, CLDN9, TBC1D17, GPAA1, WDR24, ASIC3, GEMIN7-AS1, HNRNPL, TRIM35,
FASTK, RASGRP2, LINC01977, PDXP, MIR6847, LINC02332, FURIN, MAF1, HCFC1-AS1, EXOSC4, FTH1, SFXN3, JMJD8, PDZD7, DMWD, BORCS6, PRX, H1-2, PLCG2, CEP68, DCST2, MIR4688, S100A5, DCST1, MOSPD3,
YIF1A, PNKP, ZBTB35, AKT1S1, CUEDC2, FCER1G, DEPP1, TM7SF2, ESYT2, ARID5A, C19orf84, TMUB1, SNAI3, NDUFV1, PSAP, ZNHIT2, MIR1908, RPL18, NDUFV1-DT, ADCY4, SLC17A7, YWHAG, ACRBP, SAP25, GNAI2,
TMEM151A, LAT2, CSNK1D, MIR6782, SPHK2, PGS1, RN7SL363P, STUB1, MIR7152, RACK1, LINC01011, NQO2, RN7SL126P, PLEKHO2, ANKRD11, GNG8, CD7, ITGA7, ISG15, BLOC1S1, PHB2, NOTUM, SCARB1, HCST, IQGAP1,
MAGIX, RIN1, TYROBP, PLVAP, ARRB1, C20orf203, EMG1, SPG7, TSEN54, NFKBID, HEXIM1, ELP5, DCTN4, CASKIN2, SOX4, INTS5, ALDH3B1, HES4, LINC01431, MARCHF9, PHF13, AMH, SERPINB6, CNIH2, SYNJ2-IT1,
CAMK2G, MIR3202-1, RNU6-220P, SPAG7, TNFAIP3, RN7SL385P, TNFRSF12A, PAG1, PPP1R35, LINC01585, RPS6KA4, MNT, ORAI3, ISYNA1, UBXN1, AGAP3, MDM4, ZFP36L1, MYO1G, H4C6, RCSD1, CTDNEP1, RNU7-55P, CDK4, MRFAP1L1,
ALYREF, FAAP20, C9orf50, LINC01962, IZUMO4, SYNJ2, EHD1, YBX2, ZMIZ1, UNC45A, CLDN6, MYCBP2, TNFRSF18, BCOR, DUSP1, FIZ1, ATXN7L3, ACAP1, NUDT8, TTC31, CMTM1, SLC39A13, PLXND1, DCPS, KLF2,
ENO2, HOXA9, SPRED2, GZF1, MIR4750, CCDC142, GANAB, DOK1, ANAPC11, MIR8085, MARK4, MOB3A, MAP3K14-AS1, RN7SL288P, AGRN, GEMIN7, BCL3, S100A3, FBXL16, GLRX, TM9SF1, B3GAT3, CCR5, MRPL34, HOXA5,
RETN, ZMIZ1-AS1, CCND3, MBP, RASSF1-AS1, APEX1, KLHL21, ATP2B4, IPO4, OSGEP, RNU6-560P, LINC01629, GARIN4, MRPL49, S100A6, WDR97, LINC01366, ARMC7, ID3, MIR6813, MIR195, MIR497, NOS3, LIF, SPI1,
MCEMP1, ARL5C, TAF8, THOC6, S100A4, SWSAP1, TPGS1, IL10RA, RFC2, FAU, HCFC1R1, JTB, TNFRSF4, BSG, RHBDL1, PIK3C2B, STOML2, CARD19, S1PR4, TOP1MT, FBRSL1, HCN2, MIR497HG, PIGO, SHARPIN,
MIR6769A, SAMD14, BID, RNF130, PPCDC, MYO1F, EPHA2, MIR6785, CDHR2, METRN, RPL7A, MED22, KCNH2, RASSF1, BACC1, FBXL19-AS1, IL6R-AS1, TSSK3, ZMYND10-AS1, FBXL19, LGALS1, MIR1238, ODAD1, INAFM1, TMSB4X,
ZNF414, AAAS, PRSS53, AUP1, P2RY11, PTPN7, SNORD24, MIR6881, ADAM8, SNORD105B, UPK2, MIR6864, IL6R, BCL9L, ACSL1, RPN1, TXN2, SNORD105, PYGM, BEST4, DUSP6, LINC00656, SNORD36B, FBXL18, GNA15,
PPAN, PPAN-P2RY11, VCL, UNC93B1, CDC42BPG, SIPA1, SNORD36A, LINC00528, LMAN2, TSSK4, SPON2, SYNGR2, HIC1, CCDC194, ARHGDIA, ZNF524, BCL6B, ARHGEF17, RNU7-140P, EMP3, EMILIN1, MYL6B, SNORD36C, CD300A, HTRA2,
OST4, P4HB, LINC01451, SREBF1, MIR6865, STK10, MPG, MIR146B, ITGB7, IGFLR1, HEXIM2, ZC3H4, CREB3, SAE1, TLN1, HIPK1-AS1, RHBDF1, MIR6835, MIR6853, CDC42EP1, PSENEN, CBX8, ITGA6, PTOV1-AS2, GET3,
ACTN4, GPX4, U2AF1L4, ZNF296, HMGA1, TNFRSF10B, ATP6V0C, CTBP1-AS, PROCA1, ANTKMT, CHMP4A, TOR4A, BEST1, RAB1B, ABCB8, TUSC2, NEK6, HIPK1, CD38, PTOV1-AS1, AKNA, MIRLET7G, ANKRD13B, RHOT2, PTOV1,
MIR4690, FMNL1, MIR4749, RNASEK-C17orf49, ATG9B, CNR2, TRAPPC5, RIPK3, LTB4R, LINC00426, RNU6-384P, CIDEB, PPP1R13L, UBTF, TBX10, RNASEK, ALOX12-AS1, LINC02574, VAMP8, GGCX, NXT1, LOXL3, POLR1G, NDUFS8, SSTR3,
YY1, PPIF, LINC02870, TMEM72-AS1, MORN3, NOXO1, GFER, RGS14, KCNK7, CEND1, RAB11FIP1, TOR1B, HDDC3, RAI1, DUSP10, TRIR, TGFB1I1, MDP1, MAPK11, SGCA, ZBTB48, MARCKSL1, MIR324, TONSL, LOXL1-AS1,
RASSF4, SLC25A25, NAIF1, LINC00963, MIR589, ITGA5, LIN37, GGA1, LBR, SLC6A6, LINC01554, FHL3, GREP1, LASP1, MIR5010, RPS19, MIR4492, SURF2, GRIN3B, BCR, SURF1, GIT1, RGS19, ARMC5, IFNGR1,
BCL11A, TXLNB, ANGPTL6, NRGN, HSH2D, MIR212, MIR192, SACK1E, RASAL3, AGAP2, TMEM235, OPRL1, MIR4489, CXCR4, TOB1, MIR5093, PSTPIP1, RTKN, LMAN1L, MIR4673, CCR2, MIR132, TNFSF12-TNFSF13, UTP11, ARID1A,
TBL3, SLC16A5, MIR194-2, TCEA2, TMEM151B, LGALS2, VAV1, VIL1, TRAF3IP3, SIGLEC7, KAT2B, RN7SL688P, SLC1A5, NR4A1, GM2A, SOX18, TUBB4B, ZYX, GP1BB, MIR6892, RFT1, FFAR2, ZCWPW1, PAFAH2, WIZ,
EEF2K, MYADM, ARL6IP5, TMEM121B, RN7SL513P, LINC01220, TNFSF12, TONSL-AS1, SPACDR, ENTPD2, FAM53B-AS1, HOXA10, MDK, RENBP, USF1, SYNGR3, DQX1, AP1M2, SIGLEC9, MIR1470, MIR3198-1, MEPCE, UBALD2, BRMS1, DLG4,
ZC3HAV1, ARRDC2, ADGRE2, LINC01814, ESRP2, LINC01635, ZMYND10, PPM1F, IER5, HYAL2, LLGL2, MIR4738, DAZAP1, C2orf68, LINC01664, RN7SL121P, UNK, CLIC3, PPP5D1P, RAPGEF1, MIR6893, PSMC3IP, MIR4632, SMIM29, HCK,
APOA2, B4GALT3, MIR7113, BLOC1S4, GAMT, DOK2, LRRN4CL, TNPO2, CALM3, ZFPM1, MIR6732, TOB1-AS1, PLAU, ATP2A3, PIM2, TRIP6, RNU7-38P, PKM, ELL, PROX2, NELFB, H4C7, RNU5F-1, TSTD1, LINC02576,
DMPK, CYBB, PA2G4, SH2D3A, POLR2L, UBASH3B, RNF187, SETD1A, FXYD2, MATCAP1, MIR425, CTSD, MIR320E, FSCN1, DLST, MIR6875, NDUFAF3, ZBTB46, MINCR, PRR14, SLC34A1, INTS1, BST2, MIR191, BISPR,
MVB12A, GALK1, CDKN1B, ATG4D, RNA5SP482, SLC2A4, SAMD11, TSPAN4, TBL2, STON2, MIR1915HG, UBA3, AFF1, PRCD, STPG3-AS1, LOXL1, IKZF1, MMP14, PSME2, ACP5, TRAPPC3, CIMIP2A, TLE3, VPS18, PRCC,
SNORD2, SLX4IP, KRTCAP2, PRRC2B, AGBL5-IT1, RN7SL328P, MIR1248, SNORA81, EXOC3L1, SLC35B1, RNF31, SNORA63, KAZALD1, SNORA4, MAP7D1, H3-3B, EMC9, MIR4691, LRP5, TRIM46, B3GNT5, ST6GALNAC6, BIRC5, TAGAP, HM13-AS1,
HINFP, MIR1915, HES7, ABCG1, TBC1D10A, E2F4, LINC00847, LINC00339, RN7SL607P, PPP1R16A, MIR5189, EIF4A2, STPG3, TPM4, BTBD2, SLC4A8, MAP3K11, KHK, DALRD3, CHKA, REC8, KIAA0513, FBRS, LINC01843, MIR4722,
CABP4, PGLS, MIR7703, APOLD1, PCNX3, PMVK, BICDL2, RNF144A, ACADVL, CPT1A, MAPK12, NIBAN2, ZNF696, PSME1, DLL4, ABHD2, KLF6, PRR5, FOXH1, ITGAL, MIR6751, WDR6, MKKS, PRSS8, PPP6R1,
CNPY4, PLEKHG3, GBA2, GRASLND
